Fbxo28
Mus musculus, miEAA, NPInter mature

microRNAs (4):
mmu-miR-26a-5p, mmu-miR-26b-3p, mmu-miR-376a-3p, mmu-miR-488-3p
